Organism: Homo sapiens
Source: Harmonizome dataset GeneRIF Biological Term Annotations
Set type: biological term
Association: gene-biological term associations from literature-supported statements describing functions of genes
Measurement: association by literature curation

Genes (2169):
RANBP2, DDB1, POGZ, MSX1, TPT1, PXN, CEP350, EPM2A, PDE3B, IL1A, PVR, AKAP13, TBC1D4, GHSR, MAD1L1, TOB1, CBX3, STH, TNPO1, NBR1, REPS2, RAF1, CEBPD, LSM4, TFB1M,
SLBP, E2F1, DNMT3B, PRPF31, NKX2-1, RBM15B, FEZ1, SIPA1, TAL1, CDC25C, SELPLG, NPY2R, GTF2I, SMG6, AMBP, AKAP1, IL2RA, RAB1A, MMP3, EMD, UBN1, APC, TNIP2, PIK3R1, USP19,
SERPINB5, RBX1, NASP, ATF3, HSD17B10, LCK, DTL, RAB11FIP4, BNIP2, UBQLN2, GHRH, GNG2, POLRMT, RAB11A, TNRC6C, XCL1, PROX1, KLF4, SDC4, SS18, AURKA, CCR9, EHMT2, ATP7A, SMAD7,
IFT57, SSX2IP, FRMD7, EIF4E, NEUROD1, BID, RPS6KB1, MPDZ, RNASE1, BMI1, RHEB, COL11A2, EP300, E2F2, ATM, LHCGR, C2CD2L, GBF1, HIF1AN, PLCG1, TEAD1, FAM162A, RNF220, GTF2B, TACC1,
TFCP2, THBD, LTBP2, RHOT1, MRAP, IFI16, HOXA9, MBD2, ADAM33, ITGA6, DICER1, VHL, CLEC4A, PWP1, BAMBI, TAF5L, SFPQ, SSB, LAMTOR5, ITGAV, UVRAG, DRD3, ZEB1, SFTPA1, CC2D1A,
FN1, CHRNA4, RCAN1, NEBL, ATXN2L, TRIM39-RPP21, EWSR1, VAMP3, ADRB2, MAL, BARD1, TUBG1, RHO, CUL4A, OFD1, VPS28, SMAD2, IL17A, PAIP1, GJB2, CALM2, SELL, AKAP8, KPNA1, AP3D1,
PSENEN, AMHR2, ETV4, TIPIN, LTC4S, EFHC1, ITGB3, BCLAF1, PSEN1, RUNX1T1, IL18, NOC2L, PRICKLE2, ZNF689, MYL6B, BPY2C, SOX2, UXT, CAV1, MARCHF6, PCNA, NDEL1, ECM1, SMC3, RACGAP1,
HGS, TLX1, SOCS7, FABP3, LAMTOR3, CYSLTR2, TGFB1, DMPK, CDK2, SCRIB, PROM1, ANXA2, RAB18, DVL1P1, ENG, IAPP, ABCG2, SMURF1, PEX13, CEP70, LATS2, KCNJ10, NKD2, AKAP5, RELN,
KHDRBS3, NONO, EPB42, SLC22A6, ZNF350, LRP6, CDK4, OSBP2, RRP1B, ING2, CCNL2, VPS35, SELENOS, DEFA3, OPA1, KIF13A, CYP3A4, NBL1, PPP1R15A, RNF2, TRIP11, NYX, ADRA1B, TBK1, MAPK3,
CASC3, RBM4, CCNK, DIO2, MYOC, CHEK2, NUCLEOLIN, PTGIR, GPR143, TUBB, NOS1, PIK3CG, RBM8A, NCOR2, STX1A, KDM1A, ANXA11, PATJ, NFKB1, RNF4, PES1, SNAP25, NUP98, HMG20A, FEN1,
LSP1, MVP, MGLL, XAF1, SIRT1, TADA3, TRAF6, C1QBP, FLI1, DLEU2, FNBP1, ADIPOQ, CXCL16, RAB39A, ANG, PLK4, IRF2, TARDBP, DLG1, FLNC, INHA, NUMA1, FKBP14, RPS6, ABCG1,
JUN, VPS13A, B2M, UBE2I, EEA1, AJUBA, C1GALT1C1, SETDB1, PHF6, PLAU, MLH1, BST2, PTF1A, HABP4, SMARCAL1, RARG, CCNA2, FAN1, FANCD2, SERPINI1, RHOD, CCNB1, SELE, LIMD1, WDR62,
SERTAD1, USP16, PPP5C, FKBP5, IRF7, PHB2, C1QB, KAT2B, COLQ, C1QC, TJP2, TBP, NLRP3, PSMD4, N4BP1, PMS1, ELAC2, CCNE1, MDC1, KCNN3, BUB1, GRHPR, KCNJ1, TRPC6, RAD51AP2,
LEPR, HSPA1A, CDKN3, NOLC1, FKBP4, RAB21, RNF149, RNU1-1, EPS15, RTN1, KAT8, WT1, TMC8, RAMP3, PHF1, TGFBR2, LIN9, MBD3L1, CDK11A, UBR5, GATA4, APEX1, TERT, NPR1, OPRK1,
POLR2J, CMIP, NHERF2, TNNI3, PMS2, NLRP5, LAPTM4A, PRMT6, NAT2, SIN3A, CD1D, NOX1, WNK4, ALPI, ERP44, MYOZ3, PUM2, EIF3K, SSPN, FLVCR1, CCT2, BCL11B, COL12A1, ARHGEF7, DYRK1A,
SP100, BPY2B, ITGA4, NFE2L2, MTA1, PRDX2, NCBP1, VDAC1, LOXL3, MIB2, ABCB1, STX5, DACT1, MYD88, CLN5, STX3, DNM1L, H1-2, RAB7A, CENPH, CYP17A1, GCNT2, NEDD4L, ATL1, RPS3,
ARHGEF2, STAU2, ABHD5, PI4K2B, CD40, FBL, RGS6, STUB1, SMURF2, TMOD1, CD22, CHCHD4, HYPK, KLC3, CNOT1, VAV1, ENDOG, MBD3L2, NR1I3, ARHGDIA, BAZ2A, GRAP2, HGF, TXNDC5, C1QA,
NR1H4, IVL, PTGS2, PTPN23, PTCH1, PIK3CA, CELF1, TUT4, CILK1, MC4R, PIN1, DLL1, UHRF2, DDX20, TGFBR1, CXADR, CHRM1, DERL1, TAF1, PLCB2, FOXM1, RPSA, LOX, MMP9, HCFC1,
RPS18, ARHGEF18, TRPM4, EIF2AK4, MMP2, MUC4, RAB4A, GMCL1, A2M, SHC4, MEF2C, NUP153, KPNA2, ATXN1, PDZK1, PCSK4, SET, CD40LG, DDX39B, KLB, MPG, NR5A1, CCNT1, SPAST, MCM10,
CEACAM1, MITF, NRP1, VAMP7, RPGR, HMGA1, S100A13, HHEX, EIF3I, IDE, CIAO2A, H2AX, ERBIN, NUMB, NEIL1, SAFB, MYCN, TDG, YBX1, BNIP3, ADRA1D, HDAC3, PSME3, RAD50, LEP,
TRIM5, TRAK1, VPS51, CALR, TMSB4X, NCAM1, PPIB, NCOA6, RUFY1, SRI, CASP9, XIAP, PTBP1, TF, PRKCE, PPARG, ASF1A, ROCK1, POLG, RAMP1, IRS3P, POLDIP2, HOOK2, C1D, GATA1,
ZFHX4, MCM2, RET, DEK, LEF1, TARBP2, HDAC1, ANKFY1, NAA10, MYLIP, RAD17, HINFP, MAPRE1, HDAC7, MLXIPL, LMAN1, TP53BP2, SOCS1, XPC, IGF2BP1, PRKDC, MMS19, ATG16L1, PLEC, TRAF3IP3,
GRB10, NOD2, ELN, PRICKLE1, PARP1, ADAR, FYN, CEBPB, E4F1, DNAJB6, MYC, VPS26A, ORC2, RGMA, SDCBP, ARRDC3, NXF1, NDRG1, ILF3, TPH1, GNAL, MAP1LC3A, UBE2B, DYNLT1, CYBA,
ACBD3, FGF7, CD19, DEAF1, BAX, HSP90AA2P, APOBEC3G, UBE3A, TUBA1A, RYBP, NAMPT, UBAC1, GREM1, IRF9, HDAC2, GIPC1, LMNB2, ARPC4, RAB2A, PLD1, IGBP1, IKBKG, MAGED1, PTPRZ1, SP1,
NAT1, MMP7, HSP90AA1, ALOX12, PRAME, ATG5, DEFA1, ADAP2, TAF7, PFDN5, TERC, PSIP1, ACTB, CCM2, TOP3A, IFIH1, ZNF146, SULT4A1, ASAP1, MT2A, POU5F1, TM4SF4, BECN1, CDK12, TUBB6,
ARF6, FTCD, VDR, BST1, CNOT10, NANOG, PALB2, WHRN, RGS20, TRIM44, IL33, PDIA2, GHRL, DNA2, PTEN, BCHE, GOLGA5, FXYD3, SLC22A1, SRSF2, PRELID1, SCAPER, RFC1, CDC7, CDC42,
HAX1, FADS1, DR1, ACTN1, PPARGC1A, IMPA2, MAPK7, MAP3K7, PKHD1, ECSCR, STAR, RAD51B, LBR, POLI, TLR1, ZMYND10, DAO, CRKL, KCNK2, EXO1, ADRA1A, FXR1, SF3A1, NRIP1, PTPN12,
CD63, RELB, PSMC4, NPHP4, BRCA2, EPHB2, CD47, TARID, PDPN, ANKRD1, IL2RB, PPP4C, SLC2A4, EDARADD, SERPINB3, DIABLO, FLNA, TAF9, LGALS9, BRAT1, RAD18, TNPO3, KPNA6, CREBBP, CUL5,
H4C16, BTRC, PDCD4, EMILIN2, COPS2, ZFP36L1, MUC2, DCLRE1C, MIR15A, LMAN2, ARRB1, ZBTB17, SEC24C, UBE2D3, PAK1, GLP1R, NAA16, TFF1, GBA1, KMT2C, MIR16-1, CEACAM8, ICAM1, TFAP2A, CBY1,
IPO5, CIB2, OPRD1, IL6, MAPK1, RTN4, SH3KBP1, DNAJC3, IFITM3, RASSF5, IPMK, FBXO31, SPTLC2, PLA2G4A, PCBP2, SOD2, TMF1, CASP3, PELO, ANO1, USF2, HPX, DRD4, SNX9, LPAR2,
SYNGAP1, ERCC5, MCM7, HAVCR2, DEFA5, LMNA, MSR1, CEP112, FIGNL1, SECISBP2L, S100B, APOA2, TSLP, PAK4, HEXIM1, POLR2H, NFKB2, SEH1L, POLD4, CLTC, GPR32, RLIM, SPTSSA, KLHL12, SAV1,
HEPACAM, SMARCA4, EPAS1, HSP90B1, CDKN1B, TYROBP, TIRAP, TRAPPC2, EDC4, IRAK4, TOPORS, MDM2, SNX2, TEK, BLM, MASP2, FSHB, DOCK4, SH2D1A, NFATC2, MED26, TNS2, KDM6B, NCR2, ETS1,
AKTIP, PDE4A, PTK6, NOL4L, PKD1, HPCAL1, PLEKHO1, LYRM4, TRIM36, UFC1, ABCD2, KCNE4, CAPRIN1, NRDC, CDH1, PPP1R3D, UIMC1, TRA2B, ARVCF, FBXO25, HOXA@, SPART, TRIM8, FZD5, GGA1,
EIF3M, BLOC1S1, TUBB4A, IQGAP1, ADCY2, CFL1, CALCOCO2, KMT2E, MARCHF5, TUBA1B, CYP2D6, PITX2, KHDRBS1, TP53, RPS6KA3, MBP, CABP1, FGF23, GLIS3, ITGB4, PTPRA, SH3PXD2A, HEY1, SUPV3L1, GFER,
RELA, NFU1, DCP2, ALCAM, TRPC1, GABARAPL1, CDK6, ABI1, SAMD9, ERBB3, CYP1A2, BCL3, PPID, JAK2, FCGRT, CXCL8, WDR6, KIT, FANCG, CLSPN, HMG20B, BCL2L10, AP1G2, PAX5, AIPL1,
KIAA0319L, GNB1, BRD4, BRCA1, PRKN, CFLAR, MMP13, LIG4, TRAP1, LSM14A, STAT3, SPP1, CDKN1A, UBE2A, SIRT2, HDGFL3, FOS, MCM3AP, BCL2, DCTN2, RANBP9, KAT2A, PIBF1, NUP214, OXSR1,
TTYH2, PRMT1, TP53BP1, KDM6A, GRK7, SBF1, HAMP, DVL1, FCRLA, PPP1CA, KCNQ4, MPP2, NELFCD, ABCD1, WWP1, RBL2, PEX19, ASPM, TAF12, WTIP, ABCF1, EIF2A, MTSS1, FOXO4, SYNE2,
MIR325, PSMA7, FBN1, RBM14, CC2D2A, BCAS2, PPIA, PIM1, ITGA2, ATF4, XRCC3, SRSF6, BTF3, DCDC2, CORO1C, MYOD1, SMARCB1, ITGA5, LRP12, SUMO1, RAG1, ORC6, ITGB1BP1, GABBR1, RILP,
RCOR1, PRP4K, TRPM2, RNF24, MAP2K2, YWHAH, HIF1A, RECQL4, SCN5A, SCYL1, VTN, UTP14A, LOXL2, FADD, CRIPTO, LAMTOR1, LTBP1, F2RL1, PAX6, PDCD6IP, SPG21, TRIM59, SOX9, KCNAB1, GNL3,
BCL2L1, ADRA2B, HNRNPU, CTSC, FHL3, HSH2D, PPM1D, CANX, ITSN2, PTPN1, CRBN, BHLHE40, SMAD3, DTNB, TJP1, ITGAD, RAB9A, GOLGA4, RBPJL, HTRA2, RING1, NANOS1, KCNQ1, DHX9, ULK1,
ANXA7, PELI2, NCBP2, CCNDBP1, KIAA0319, TTR, RAB38, CR2, DUSP16, PPIG, PKP4, TCIM, PDCD2, ECRG4, TAS1R3, MAP2K4, CRYAB, FSBP, KMT2A, F12, MIR150, ARMS2, SH3GL1, CASP1, AKT1,
FYB1, ABCC1, VEGFA, CCL2, CHEK1, GSK3B, BEST1, SIAH2, PTPN22, PABPC1, ADCY5, CIP2A, TRIM28, GADD45GIP1, AURKB, PLK1, TBX2, CASP8, FHL2, CNOT11, FOXO3, CYP7A1, EGLN3, AP1G1, ELF2,
ADCY6, PARP2, TP63, ANPEP, PECAM1, SAP30, S100A14, BSG, FTL, UPF2, BTK, SH2D2A, XRCC5, CD44, PDGFRB, APPL1, NOD1, PGR, GSK3A, HMGA2, ATG14, SLC12A6, HNF1A, EIF4EBP3, BAP1,
WASHC2C, PTH1R, STMN2, F2R, WDR11, CDKN2A, COL4A3, PPP6C, TBXA2R, RASSF1, TSC22D3, APOBEC3F, AHI1, ATP1B1, HMGB2, ELK1, SREK1IP1, KLK3, KDR, COL5A1, RAB5A, CSNK1G2, SSRP1, ROCK2, YY1,
DIRAS3, EXOC5, RORC, THRB, SYK, DNAAF11, BRD2, DCSTAMP, HCK, ALB, UPF1, PRIM2, NR2C2, INPP5K, THRA, HLA-DRB4, KLF6, PTPA, RAB6B, FAS, PRNP, RAD9A, PRKACA, FBLIM1, ADCYAP1R1,
TSHR, CD74, CRP, ASXL2, XRCC6, MAF, BDNF, HSPA5, CCR7, KDM4B, FBLN5, CIAO3, TRPC3, DDX6, CDK13, CXCL12, ORAI1, TRAF3IP2, GNG13, LGALS4, SUMF2, PODXL, ARHGEF11, ANK2, ANGPTL4,
BAG3, HRAS, RWDD3, APOA1, IGF1, WAS, GNAS, CERT1, MYBL2, KARS1, PTPRU, GCH1, CHMP4B, ENTR1, TRIM17, PPP1R13L, JAM2, NHERF1, CDK5, THY1, NCSTN, TM4SF1, FGFR2, CD82, STOML1,
MYRIP, TERF2, FBXW7, TLR8, G0S2, DAPK1, CAPN3, CTBP2, ARID3A, GNB2, CTSL, S100A6, SULT1A1, PDIA3, IKBKB, CCNL1, KPNA4, UNG, PTN, CISD1, KRAS, BTG2, DSG2, ARNT, FGFR4,
GRK2, ZMYND19, ADAM15, CTNND1, AGXT, RIGI, ADGRG6, LGALS3BP, PAFAH1B1, GNA13, NPHS1, TIMELESS, ETV6, MRPS12, ADORA2A, GAPDH, MEN1, STK11, PPP2R3A, HLCS, TUT1, MX1, KIR2DS4, YES1, CIB1,
PROCR, SRSF3, BLMH, CLU, SRD5A1, STOM, TNFSF13B, CETP, PAX8, CKMT1A, WRNIP1, PIK3R6, PML, RAD21, LCT, MARF1, CD200R1, SCAMP2, INVS, PCOLCE, YWHAB, PARK7, FKBP8, RAD51C, SYNCRIP,
HNRNPD, AP3B1, POLB, ZNF652, TEC, TLE1, BABAM1, MICU1, ASIC3, PPP2R2A, ACD, TCF3, GAB3, CDH5, YIF1A, MBD3, TAB2, DCLRE1B, ITSN1, LIG1, SND1, HDAC6, PRPF4, DDX1, CINP,
HNRNPA2B1, SNCA, RAB29, ATP2A2, COG4, MINK1, DAXX, ZFYVE27, OCLN, BCL10, NCOA1, TNNI1, KDM3A, SLC6A4, NPM1, OPRM1, TIMP3, NME1, TBX6, TFAP2E, CYP11A1, LGALS1, SIGLEC6, SPATA31A7, RUNX1,
CD247, CSNK2A1, CXCR4, LRRK2, EDN1, HOXA10, KCNQ1OT1, RAB8A, IGFBP3, CDCA8, TXN, COL1A1, TSG101, SCGB1A1, ACACA, USP8, DNAJB1, ESR2, RMDN3, NAV1, CYREN, HFE, CACNA1E, PARD3, TRPM7,
CHD8, RNF41, HIPK2, AMOTL1, ASB9, EOMES, FIZ1, C1GALT1, ATF7, ADAM17, HSF2, KLK13, COL16A1, TFR2, KPNA7, ITGB2, NPPB, HNRNPC, RPA3, ITCH, DDX41, HOXB1, GRIN2B, CEP43, CDC25B,
CBL, EMILIN1, MCL1, PRND, EIF2AK1, PSMA3, ACVRL1, SREK1, ERC1, ECSIT, MICA, GPS2, ADRB1, C3, ITGB1, CBLB, AMOTL2, PIAS4, VWF, RHOT2, TRPV6, B4GALT1, RSAD2, GSTP1, FCAR,
BMPR1A, CSPP1, DNAJC14, CSTB, RPLP2, SYMPK, RUVBL2, SCYL2, IL32, IRAK1, IRS4, HCRT, SPTLC1, DUSP10, EIF3G, AP1M2, PAF1, MECP2, RNF216, VCL, CCL27, POLA1, SSX2, KCNA5, LCA5,
COL22A1, PSMC5, NOS3, ELOB, POLR2B, MET, HOXA1, HDAC9, YWHAZ, PANK4, TOPBP1, PEX5L, WASHC1, SUV39H1, CLNS1A, CTTN, MYB, SIAH1, KCNH2, TNKS, MAD2L2, TBX3, SLC5A11, CACNB4, SUMF1,
ATAD2, SKP2, HUS1, SDC2, RHOA, INS, HNRNPM, CHTF18, NF2, KEAP1, AGTRAP, LIN7A, SNCG, USO1, CKM, HUS1B, MTMR2, TXNIP, PIK3R2, MIR146B, NBN, MAPT, MPO, NCK2, TRD,
YWHAQ, EHD3, PHB1, SAMSN1, PLA2G7, OPN4, LAMB3, GAN, ARAF, NEK2, VRK1, UGDH, CENPS, ALK, BRAF, RACK1, RPAP3, ELOC, FOXP1, ABCD3, TRIB3, CDHR5, PELP1, NPHP1, FADS2,
TXN2, SETD1A, BAG5, RCHY1, H3-4, RPLP1, MUC1, CRYAA, POLH, VRK2, MBL2, TGM2, SPEN, JAK1, PDLIM1, CHUK, MTHFR, ATR, EZR, TFAM, SELENOP, TDP2, PIAS2, TRIM33, GABARAPL2,
CDK5RAP3, GTF2H1, AICDA, MAP2K3, IL6ST, FHL1, CCDC6, TOMM34, CCDC28B, COL2A1, NCR1, PLG, PLCE1, SIGMAR1, PLCL1, OCRL, SGK1, TRAIP, PLCB3, BACE1, DNM1, ALOX5AP, EGR1, KRIT1, GH1,
PROS1, APOB, HIRA, FMR1, KIF11, TPP1, HNF4A, SLC8A1, BAK1, GTF2H4, SPDEF, CHRNA3, MIR139, DUS2, IGFBP5, CXCL10, IWS1, GRN, PBX1, ACVR1B, THBS1, ITIH1, ALOX5, PRKCD, PAK2,
GET3, SLC4A7, CFH, CYBB, RTEL1, KNG1, SLC4A1, GSTM1, NRBP1, TLR4, MIB1, TRIM24, CRHR1, CARD11, LY96, KAT5, CSK, BIRC5, PRKAG1, AATF, RAB6A, DRD2, DCAF6, UNC5B, MED25,
MPP7, PIAS1, ERF, CUL4B, BMP4, PAEP, CCN2, SNIP1, STX6, WWTR1, MIEF1, IRF1, GEMIN6, WNK3, ATXN10, HLA-E, BECN2, CYLD, BRIP1, IFI44L, HAVCR1, PRDX6, SRC, IRF3, IL4R,
DAOA, CREB3, TNIP1, CXCL11, ATF2, CCHCR1, PDIA6, DNMT1, FOXO1, SMAD6, FBXO32, SEC24A, TOP2A, CBX5, LYST, SLC25A23, CERKL, RARA, H1-1, RICTOR, SLC2A1, MAPKAP1, EFNB1, FERMT3, TERF1,
ANK1, KCNMA1, PSMA4, CXXC1, BGN, KAT6A, CGNL1, DDA1, UCHL1, PTPN6, SIMC1, STAMBP, SIVA1, SPRY2, ATXN3, DISC1, SMN1, SRPX, SIGLEC11, LAMTOR2, DSCAM, ZBTB16, LTF, CEP20, KLRK1,
NRF1, CCDC88B, TRPV4, ADD2, RXRA, PTGDS, RIOK3, VAV2, ARRB2, HLTF, CD81, POLK, HTATIP2, TTYH1, REST, SPRY4, HSF1, IL2, DVL2, CUL3, FXN, CAMK2G, NCAPD3, SUB1, SUFU,
ARFGAP1, TAOK2, FGFR1, LIN7C, UHRF1, MAVS, CAV2, DGKG, MAGI3, MARK2, ERCC4, SH3D19, KCNJ15, NOTCH1, MECOM, HOMER1, SLC5A5, CCL20, DOCK8, HSPA9, PTX3, CD209, SSBP1, CITED4, NUDT2,
GOLGA3, TIMM50, PSMC3IP, SLC6A3, DGKQ, SPHK1, PTGDR, RNASEH1, SETMAR, ESR1, KRT5, SFN, HNRNPK, NUMBL, HMOX1, INSR, POLR2A, NDUFAF1, RGCC, CDK5RAP2, FBXL7, CFTR, CASP2, HMGB1, EGFR,
UHMK1, ENPP1, KDM4C, RBAK, CENPC, ZHX3, GRB2, DDX5, TNF, GGT7, GADD45A, PKM, FGG, GCA, P2RX7, NMT2, RECK, FNIP2, SLC12A3, STIM1, CHRNA5, NLRX1, RAC1, PARN, MLANA,
EPHA2, ZFPM2, EIF3A, KLHL3, DCAF1, LHX6, SPAG5, IL15, PNPLA2, MUTYH, ATRX, MPHOSPH8, SPI1, IL2RG, PLAUR, CAMLG, POLE, YIPF5, CD4, TCF4, CRYBA1, PIP4K2A, CXCR3, CASR, MIR141,
SPAG1, NEK3, H1-5, SOX4, TAS1R2, ESRRA, COL9A1, XRCC4, UFM1, AR, CREB1, SNX27, RAD1, KSR2, AURKC, PIMREG, DDR1, ARHGAP21, AXIN1, CD55, KIF18B, AQP1, CBFA2T3, TP73, CD163,
DLC1, NEDD4, TGFB2, ELAVL1, PIH1D1, USP25, HOTS, ITGB3BP, LYL1, SP3, KCND3, ALDH16A1, S100A8, SERPINE1, CCL25, LAS1L, CD151, GMEB1, PCM1, CPA4, RUFY3, PRKAA1, HNRNPA1, NEDD8, TNK2,
PPP2R5D, VIPR1, AGBL1, DLK1, FGFR3, AMBRA1, MCAM, SOST, HPGD, GM2A, KCNN4, TRAF2, EIF4G1, CCNT2, MSH4, TCF7L2, CYP51A1, HDAC4, PIDD1, LANCL1, NUP205, PDCD5, HSPD1, F8, ITGA2B,
COMT, F10, SCN4A, MTOR, DMBT1, RPGRIP1L, CLPX, GRB7, RBM15, MYO7A, ECE1, ATOX1, ID1, WRN, SMAD4, REV1, TST, CCL7, MTDH, CDX2, SOD1, MSH6, WAPL, CCR4, HOXD13,
NR4A1, WWP2, CEBPE, PTPN11, NGFR, CYB5B, MIR22, STARD10, SLC19A3, NR6A1, ADAP1, APP, FUS, SYNM, DNAAF4, TOP1, ATG12, MSH2, CNP, TNNI3K, LIMS1, PSMC6, ERCC1, TBX18, CTNNB1,
PRKG1, HSPA4, SQSTM1, UBQLN1, IRS1, PTK2, CEBPA, HNRNPH2, RCAN3, FXYD1, ADGRG1, CASP4, RHOC, GRM1, CHD1, STAT6, BCL2L11, CORO7, CEP290, CLN3, CAPN2, RPL15, GNRHR, TIMP1, AGER,
BCL11A, ZFYVE26, VIM, INPP5D, ZNF335, TH, IL1B, TMPRSS11A, CDCA5, HSPA8, SOCS2, NOX4, AP2B1, ARHGAP8, LARP6, IFIT1, TSC1, ERBB2, PITPNC1, SNAPIN, RHOB, RNF168, EPS8, TCF12, BLZF1,
PRMT8, CDH7, DMC1, ANKK1, MMP14, COL17A1, SRSF11, MAFA, CDR2, ATP2B1, PRDX4, PKD2, FSHR, ATRIP, LRP1, CASP8AP2, S100A10, PAWR, CTSD, RPA1, CASP7, MAP2K1, SRSF1, CEP170, CDK1,
KPNB1, ARHGAP33, ICA1, F5, TRAF3, CDC73, CTCF, HERC2, MON1B, TWIST1, HSPB1, AGO2, GJA1, DDB2, RIC8B, NCOR1, RIPK2, MCU, NR2F2, KIF2A, SLX4, SREBF2, MOAP1, NKX2-5, E2F3,
SALL1, PARD6A, CDK11B, GZMA, STAG1, BCL2A1, PTPN13, CLIP1, GATA2, BABAM2, PLK3, DIAPH1, UCHL5, MST1, CTBP1, MRE11, KCNJ11, CLINT1, HOOK3, PELI1, EHD1, LGALS8, ANKRD27, GP6, ITPR3,
KCNIP1, TRIM63, NHEJ1, PSAP, TTF2, HNRNPL, MOV10, KIF23, RGS2, F3, CLTA, ING1, TTYH3, SORL1, ITGAM, ADIPOR1, RUNX2, TRERF1, RAN, RYK, DYNLRB1, CHRNB4, CGN, PICK1, HTT,
TRIO, ITGB5, S100A9, TLR2, CSTF1, BPY2, ABCC4, ERC2, RAD51AP1, KXD1, STAT1, MLLT3, GLIPR1, COCH, RBL1, JUP, MIR21, RFX4, PRUNE2, CCND1, SLC22A2, NKX3-1, CKB, PRKD1, DYNLL1,
PROC, RB1, SHBG, HIP1, APOE, IFNB1, KMT2D, CBS, CRYBB1, ANKRD6, ADAM12, RTN4R, CDC37, DNMT3L, RPA2, CCAR2, VGLL4, RAD51, SLC19A1, SFTPD, KRT14, ABL1, SUZ12, VSNL1, CTIF,
CRACR2A, PDCD6, MBD1, ITPR1, RBPJ, RPGRIP1, SERBP1, F2, TLR9, TAF4, TPX2, ORC1, FOXL2, PLSCR1, BNIPL, HAP1, NPPA, USP7, VIP, TBX5, SLC3A2, TLE5, SRGAP3, FLT4, DHX36,
IFNAR1, SLC23A1, GADD45G, SNAI1, PTHLH, COMMD1, CHMP2A, NR3C1, SCFD1, NEWENTRY, MYCBP, IGF1R, SRA1, CTR9, AGO1, KLHL1, NUB1, MAP3K5, CDT1, NPC2, PRTN3, IKBKE, XPO5, PDX1, BIRC2,
RARB, RIT2, CCR5, FOXP3, CDC6, PIK3C2A, HIC1, RAB3IP, SNRNP70, USP6NL, EGF, RSF1, AP2M1, RAPGEF3, KLRD1, TRIM11, STC2, RGL2, SYT11

Set: interacts
